androstenedione
Homo sapiens, DSigDB

Evidence: PubChem bioassay activity

Targets (4):
- AR (androgen receptor): Potency 0.0268 uM; Potency 0.0545 uM; Potency 0.1059 uM; Ratio Potency (uM) 0.172013 uM
- ESR1 (estrogen receptor 1): Potency 1.496 uM; Potency 4.253 uM; Potency 4.3277 uM; Potency 27.0815 uM
- NR3C1 (nuclear receptor subfamily 3 group C member 1): Potency 12.5893 uM; Potency 21.3138 uM; Potency 34.0936 uM; Potency 38.8952 uM
- TDP1 (tyrosyl-DNA phosphodiesterase 1): Potency 18.3564 uM
